Organism: Homo sapiens
Source: Harmonizome dataset COSMIC Cell Line Gene Mutation Profiles
Set type: cell line
Association: gene-cell line associations by mutation of gene in cell line
Measurement: gene mutation by data aggregation

Genes (568):
CLCA4, F10, ARID3C, RFC1, TMEM181, DSG2, DISP1, SLC35G1, AQP7, TMEM132C, ZNF334, POTED, ANKRD24, ZNF804B, SYCN, WFDC13, PADI2, PPP2R5B, KRT83, LRFN2, ZNF813, APBA3, ITPKC, HPS3, PGBD3,
BAZ2A, KCNE3, ZNF106, RFC4, RAB3D, LRIG1, MYH9, MRPL43, COLGALT1, LATS2, LOXL3, TMED2, TOX2, TBX2, VSNL1, ODF2L, DCLRE1C, SPARCL1, ACOX2, DENND1B, POM121L2, PAPPA2, IKZF5, ARMC8, XRN1,
GOLGA6D, PKD1L3, ZNF506, CYP4F8, GGA2, FANCA, ARRDC1, NSMAF, LILRA4, OR8B2, CPAMD8, PKD1L1, GPR158, ADAMTS3, CMTR1, HMCN1, KRT71, ZNF234, DNAH8, PRRT1, ADGRA3, MYH6, CFI, SHANK1, ANO6,
ZNF814, CD248, XKR6, ZNF419, OR10J5, ZNF568, PRAG1, GBP6, BCL6B, ZNF725P, MNDA, LGALS12, EVPLL, PPFIA1, ERGIC3, RAB27B, SELL, PTGIS, CIAO2B, FETUB, RGS4, CARMIL2, BUD23, SLITRK3, TRIM60,
OR11A1, NKX3-1, SBNO2, RCN2, AGMO, FKBP10, BICDL2, MUC19, IL17RC, TTC7B, MARCHF11, SMARCA4, PCDHGA12, DBH, VPS13A, SMPDL3A, SGSM1, ITGAD, KIRREL1, DYRK1A, BPI, NOTCH4, ADD3, RARRES1, ATAT1,
RXRA, OTC, UTRN, CAMKV, KCNIP4, TRIML2, GIMAP4, TMEM131L, BCR, SIRPG, EPPK1, STK32B, ATG7, ANKRD62, TAF1L, CSPG4, KRT40, ITGA11, IRAK3, ATM, ZNF626, DNALI1, LAMA5, EPHA10, KIF27,
USP44, OR10J1, BAHD1, BYSL, TTC21B, KBTBD2, PDGFC, GMNC, DHRS7B, PSG8, KIR3DL3, RXFP1, CTNND1, ADA, COL22A1, PCDHA3, FAM13A, PLA2G4A, BTN3A1, AHNAK2, ADAMTS18, VWF, SCAF11, FMO6P, B3GNT3,
PIK3R4, SCN2A, OSTC, DNAH5, LCE6A, ATG2A, PPP1R3C, HLA-F, CTTNBP2, ICE1, HELQ, ZFYVE28, CHN1, ALPG, KCTD9, BCAT1, DLGAP1, ZNF516, ZNF521, SDK1, ZFP57, TXNIP, SHKBP1, SEZ6L2, IFT80,
SKIC2, PCNX2, GATAD2A, RSL24D1, PLPP6, CAVIN2, ALPP, IFNG, AHCTF1, CAPN8, KBTBD3, EPHA5, KTN1-AS1, MYCBP2, FLG, SEC16A, HSD17B4, CCDC169, NCBP2L, MLLT3, ACSL6, SVIL, METAP1, RIOK1, OR13C4,
NCKAP5, ACTN2, ATP8B4, DPYS, HS3ST4, CLSTN3, NOX4, MBTPS1, LAG3, CNTLN, ADAMTS16, OR2T27, TRPS1, MRI1, CNOT3, GSTO2, PRRC2C, IFIH1, ANKMY1, MYO18A, SPINK2, MAGEE2, AIFM2, GAPVD1, SLFN11,
BRINP3, SYT8, HAUS8, TIMM50, PCDHB4, TMEM221, CASP8, SPATA2L, TBC1D10C, EZR, TAS2R5, FOXO1, CENPF, PKD1, ZNF280D, HCAR2, ANK2, KRAS, COL4A3, RTP1, DDR1, DNAH14, SEMA3D, SEZ6L, AIF1,
EHMT2, IVD, LIPH, CORIN, TBXA2R, OR10H2, KCNK16, SPDYE3, TTC3, CCDC93, ZNF799, KRT75, SASH1, TMPPE, PADI4, CCT6A, DARS1, SHPRH, OR2M7, HYAL2, TAF15, TRPV3, NLGN3, INSL6, CAPN11,
OR8J3, ENPP5, TNN, OTOF, SI, BRDT, ROBO2, EVC2, STING1, FRG1, OR2G2, KCTD20, ZNF536, ADGRV1, CDH10, OBSCN, CCDC22, NWD1, WDFY4, SCTR, MCF2L2, ADCY7, CMYA5, ABCA12, DQX1,
SEC61A2, PROS1, UGT2B11, ITGA3, TFIP11, CPED1, RESP18, SNUPN, ATRNL1, SPTBN2, CDC20B, ABCB11, LRP8, VWA5B2, ZFYVE9, FAM135A, INHA, MYO9A, RNF125, HDAC9, ARHGEF11, TMEM45A, PPEF2, ANKFN1, HM13,
GLIS3, CX3CR1, PPP1R10, LRP11, BAG6, TFPT, FAT3, HOXC10, KCTD3, OSBPL10, PLXND1, LOXHD1, CAPZA2, ZNF71, ZFPM1, CCDC85A, DNAJB4, KDM3A, ADGRF3, SIRAL2, ANKRD28, PCDHA12, TCHH, F2RL2, TMEM209,
PBX3, NRXN3, PNPLA6, ADORA1, GART, DEFA4, HYDIN, CLEC3B, ANO9, IKBKE, IZUMO3, POU4F1, CELSR2, ARHGEF37, ZSCAN12, KCTD10, ALDH8A1, ADAM29, NPAT, FREM3, SEC24B, RP1L1, COL6A1, HOXA1, ARHGAP33,
GMIP, SACS, MINAR1, OR7A5, RSRC1, GDF5-AS1, ZNF44, TMEM108, TRIM59, TDRD7, TMEM196, EML5, ZC3H13, SLC7A13, APC, SANBR, ASRGL1, PHF20, MDC1, SYNE1, MAST4, ADAM22, SPMIP8, SCFD2, BBS1,
ASCL3, FLRT3, SMTN, AFF3, FGF17, ZNF350, NUTM2D, DNAI7, BRWD3, ODF2, SCN7A, RGS20, OR2Y1, CHRM1, OR8B4, MYO3A, MCM8, VRTN, MAU2, SORCS3, ASTN1, SFMBT2, PLD4, PAPSS1, ZIC4,
ZC3HAV1, CDH4, PPP1R16A, SH3KBP1, TUB, MUC5AC, FAM3C, FAM149A, CLCN1, ATP8A2, NUF2, SLC3A2, OR10G2, REM1, IRX3, VCL, FERMT1, IGSF3, MAP2, STAMBPL1, TSPAN4, FAM13C, RFX1, RFX2, NFATC4,
LYST, KDM1B, DPY19L2, RPAP3, TDP1, CNOT2, F8, PCDH8, SLC7A7, TTN, MYH2, PCNA, MTFR2, CILK1, TRIML1, KRTAP10-3, ATP2A1, TCL1A, ALG5, RPS6KA4, KCNJ12, PRKD2, EXTL3, GOT1L1, FCRLA,
GRHPR, ZDBF2, NELL2, SNRPN, HIVEP1, SCN10A, EREG, STRADB, HEMK1, TRDN, EXOC5, FGD6, STC1, INSRR, FUT1, WDR81, OR6K3, AHNAK, LILRA6, MPZL1, PDE3A, RSBN1L, DIS3, NCKAP1, CBFA2T3,
MUC5B, RAB3GAP2, OR1J1, CHST6, HRNR, OR6B2, MCUR1, VPS25, DOT1L, ARHGEF4, SCUBE1, CASKIN1, GOLGB1, ADAM2, KBTBD8, H4C4, AMZ1, PNN, ASXL3, TMEM190, NCK2, PIK3AP1, PIK3C2G, ACO1, LRP4,
PPHLN1, H1-2, PUM1, DIS3L2, PIEZO1, MAP1A, PLEC, ZFR2, SLC10A4, DDAH2, SLC13A3, OR10S1, HOXA2, PHYHD1, OR4F15, ANKRD35, KNDC1, PKP2

Gene set: GEO
Human colon cancer cell line. (BRENDA Tissue and Enzyme Source Ontology, BTO_0002892)
